Set: RNA polymerase II regulatory region DNA binding (GO:0001012)
Species: Danio rerio
Database: FishEnrichr library GO Molecular Function 2018
Set type: genes annotated to a Gene Ontology molecular function

Genes (329):
arid3a, arid3b, ascl1a, ascl1b, atf4a, atf4b, atf5a, atf5b, barhl1a, barhl1b, barhl2, barx1, barx2, bcl6ab, bcl6b, bhlhe40, bhlhe41, cdx1b, cdx4, cux1a, cux1b, cux2a, cux2b, dbpa, dbpb,
drl, fezf2, foxh1, gb:ai877918, gb:am422109, gfi1b, glis2a, glis2b, helt, her1, her11, her12, her13, her15, her2, her4.1, her5, her7, her8, her8a, hes1, hes2, hes3, hes4, hes6,
hey1, hey2, heyl, hhex, hic1l, hlfa, hlfb, hnf1a, hnf1ba, hnf1bb, hoxa4a, hoxb4a, hoxc4a, hoxd4a, irf2bp1, irf2bp2a, irf2bp2b, irf2bpl, klf3, LOC100001242, LOC100001832, LOC100148620, LOC100149352, LOC100150619, LOC100329258,
LOC100329723, LOC100330167, LOC100330321, LOC100332070, LOC100332458, LOC100332787, LOC100333012, LOC100333031, LOC100534765, LOC100534892, LOC100534908, LOC100535113, LOC100535286, LOC100535385, LOC100536030, LOC100536312, LOC100536348, LOC100536587, LOC100536609, LOC100536649, LOC100537032, LOC100537377, LOC100537400, LOC100537431, LOC100537572,
LOC100537584, LOC100537891, LOC100538196, LOC101882607, LOC101882721, LOC101883087, LOC101883230, LOC101883642, LOC101883936, LOC101884482, LOC101884528, LOC101884850, LOC101885678, LOC101885996, LOC101886047, LOC101887036, LOC103909914, LOC103911588, LOC103911606, LOC108181150, LOC108183429, LOC108183430, LOC108184006, LOC557537, LOC569391,
LOC572670, lyl1, max, myt1a, myt1b, myt1la, nfxl1, nhlh2, nr1d1, nr1d2b, nr1d4a, nr1d4b, nr1h3, nr1h4, nr1h5, nr1i2, nr4a1, nr4a2a, nr4a2b, nr4a3, pcgf5a, pcgf5b, pcgf6, phf12a, phf12b,
pparaa, pparab, pparda, ppardb, pparg, prdm11, prdm12b, prdm13, prdm14, prdm1a, prdm1b, prdm1c, prdm2a, prdm2b, prdm4, prdm5, puraa, purab, purba, purbb, purg, raraa, rarab, rarga, rargb,
rb1, rbl1, rbl2, rel, rela, relb, si:ch1073-127d16, si:ch211-110e21, si:ch211-161m3, si:ch211-162i8, si:ch211-210b2, si:ch211-212k5, si:ch211-222k6, si:ch211-223a21, si:ch211-226o13, si:ch211-235i11, si:ch211-241e1, si:ch211-276c2, si:ch73-144d13, si:ch73-221f6, si:ch73-266f23, si:ch73-299h12, si:ch73-367f21, si:ch73-40a17, si:dkey-10f23,
si:dkey-111k8, si:dkey-15h8, si:dkey-226l10, si:dkey-237m9, si:dkey-240n22, si:dkey-253d23, si:dkey-256i11, si:dkey-261j4, si:dkey-262g12, si:dkey-30f3, si:dkey-66i24, si:dkey-77f5, si:dkeyp-104f11, si:dkeyp-2e4, si:dkeyp-35e5, si:dkeyp-53d3, si:rp71-1h20, si:zfos-44a5, srfa, srfb, tal1, tal2, tefa, tefb, tfap2a,
tfap2b, tfap2c, tfap2d, tfap2e, thraa, thrab, thrb, vdra, vdrb, wu:fe17e08, zgc:101130, zgc:110821, zgc:112977, zgc:112998, zgc:113119, zgc:113209, zgc:113294, zgc:113295, zgc:113343, zgc:113348, zgc:136308, zgc:153116, zgc:162936, zgc:162948, zgc:162958,
zgc:162962, zgc:162972, zgc:163077, zgc:165515, zgc:171551, zgc:171673, zgc:171727, zgc:171901, zgc:172128, zgc:173577, zgc:173624, zgc:173702, zgc:173705, zgc:173714, zgc:173726, zgc:174263, zgc:174310, zgc:174314, zgc:174315, zgc:174653, zgc:174696, zgc:174704, zgc:175284, zgc:193790, zgc:194336,
zic1, zic2a, zic2b, zic3, zic4, zic5, zic6, znf1002, znf1005, znf1008, znf1010, znf1040, znf1041, znf1043, znf1046, znf1053, znf1059, znf1061, znf1064, znf1066, znf1068, znf1069, znf1070, znf1072, znf1073,
znf1077, znf1078, znf1079, znf1144, znf1147, znf1153, znf1154, znf1157, znf1159, znf1160, znf1161, znf1162, znf1168, znf1169, znf1173, znf1177, znf1178, znf1179, znf1181, znf1184, znf1187, znf143b, znf16l, znf407, znf45l,
znf569l, znf971, znf982, znf989
